TCR signaling
Homo sapiens, Harmonizome dataset Reactome Pathways 2014

Link: http://www.reactome.org/PathwayBrowser/#/R-HSA-202403
Set type: pathway

Genes (62):
BCL10, CARD11, CD247, CD3D, CD3E, CD3G, CD4, CHUK, CSK, ENAH, EVL, FYB1, GRAP2, HLA-DPA1, HLA-DPB1, HLA-DQA1, HLA-DQA2, HLA-DQB1, HLA-DQB2, HLA-DRA, HLA-DRB1, HLA-DRB3, HLA-DRB4, HLA-DRB5, IKBKB,
IKBKG, INPP5D, ITK, LAT, LCK, LCP2, MALT1, MAP3K7, NCK1, NFKB1, NFKBIA, PAG1, PAK1, PAK2, PAK3, PDPK1, PIK3CA, PIK3CB, PIK3R1, PIK3R2, PLCG1, PRKCQ, PTEN, PTPRC, RELA,
RIPK2, TAB2, TRAC, TRAF6, TRAT1, TRBC1, TRBV12-3, UBE2N, UBE2V1, VASP, WAS, ZAP70
